Organism: Homo sapiens
Source: Rat Genome Database disease ontology annotations
Evidence codes: IAGP association of genotype and phenotype

Genes annotated directly (1):
- PDE2A (phosphodiesterase 2A): IAGP from ClinVar; IAGP from OMIM; IAGP from ClinVar PMID:25741868

Disease: INTELLECTUAL DEVELOPMENTAL DISORDER WITH PAROXYSMAL DYSKINESIA OR SEIZURES
An autosomal recessive complex neurologic disorder characterized by global developmental delay with impaired intellectual development and language delay.
Identifier: DOID:9007371
Synonyms: IDDPADS
Parent terms: is a Neurodevelopmental Disorders; is a brain disease
